muscle cell
Drosophila melanogaster, Alliance of Genome Resources curated wild-type expression

Somatic, contractile cell that makes up a muscle. It is formed by several fusion events between fusion competent myoblasts and one founder cell.

Identifier: FBbt:00005074
Parent terms: is a somatic cell; part of muscle system
Child terms with annotated genes: visceral muscle cell (484); somatic muscle cell (874); myotube (7); adult muscle cell (139); larval muscle cell (954)
Further genes annotated only to more specific terms: 1039

Genes expressed here (31):
- pHCl-1 (pH-sensitive chloride channel 1): (adult stage, northern) PMID:12390512
- baz (bazooka): (third instar larval stage, immunohistochemistry) PMID:15157419
- Xpac (Xeroderma pigmentosum group A-like): (adult stage, in situ reporter) PMID:7673233; (adult stage, immunohistochemistry) PMID:7673233
- Ten-m (Tenascin major): (wandering third instar larval stage, in situ reporter) PMID:22426000
- Actn (alpha actinin): (adult stage, immunohistochemistry) PMID:1684824
- PyK (Pyruvate kinase): (embryonic stage 15, immunohistochemistry)
- alphaTub84D (alpha-Tubulin at 84D): (wandering third instar larval stage, immunohistochemistry) PMID:15242610
- Tm1 (Tropomyosin 1): (adult stage, in situ reporter) PMID:11742088
- Pgk (Phosphoglycerate kinase): (embryonic stage 15, immunohistochemistry)
- Gapdh1 (Glyceraldehyde 3 phosphate dehydrogenase 1): (embryonic stage 15, immunohistochemistry)
- tmod (tropomodulin): (pupal stage, western) PMID:11739412; (adult stage, western) PMID:11739412; 1 more
- betaTub56D (beta-Tubulin at 56D): (wandering third instar larval stage, immunohistochemistry) PMID:15242610
- spas (spastin): (wandering third instar larval stage, immunohistochemistry) PMID:15242610
- how (held out wings): (first instar larval stage, in situ reporter) PMID:12842007; (second instar larval stage, in situ reporter) PMID:12842007
- l(3)mbt (lethal (3) malignant brain tumor): (third instar larval stage, RNA in situ) PMID:8555106
- Tpi (Triose phosphate isomerase): (embryonic stage 15, immunohistochemistry)
- Rdl (Resistant to dieldrin): (adult stage, northern) PMID:12390512
- par-6 (par-6): (third instar larval stage, immunohistochemistry) PMID:15157419
- alphaTub84B (alpha-Tubulin at 84B): (wandering third instar larval stage, in situ reporter) PMID:19778508; (wandering third instar larval stage, immunohistochemistry) PMID:15242610; 2 more
- Mef2 (Myocyte enhancer factor 2): (larval stage, in situ reporter) PMID:37323572
- Fhos (Formin homology 2 domain containing): (embryonic stage 17, RNA in situ) PMID:15385168; (embryonic stage 16, RNA in situ) PMID:15385168; 1 more
- Rbfox1 (RNA-binding Fox protein 1): (larval stage, immunohistochemistry) PMID:20226779; (larval stage, in situ reporter) PMID:20226779
- sls (sallimus): (larval stage, immunohistochemistry) PMID:10629221; (adult stage, immunohistochemistry) PMID:8335002; 2 more
- Patr-1 (Protein associated with topo II related - 1): (third instar larval stage, immunohistochemistry) PMID:23097047
- SecCl (Secretory chloride channel): (adult stage, northern) PMID:12390512
- betaTub97EF (beta-Tubulin at 97EF): (wandering third instar larval stage, immunohistochemistry) PMID:15242610
- Pfk (Phosphofructokinase): (embryonic stage 15, immunohistochemistry)
- aPKC (atypical protein kinase C): (third instar larval stage, immunohistochemistry) PMID:15157419
- Wnt5 (Wnt oncogene analog 5): (embryonic stage 16, immunohistochemistry) PMID:22403643; (embryonic stage 16, RNA in situ) PMID:22403643
- Pglym78 (Phosphoglyceromutase 78): (embryonic stage 15, immunohistochemistry)
- Ldh (Lactate dehydrogenase): (embryonic stage 15, immunohistochemistry)
